Organism: Caenorhabditis elegans
Source: Gene Ontology annotations
Aspect: molecular function
Evidence codes: IBA biological aspect of ancestor; IEA electronic annotation; ISS sequence or structural similarity

Genes annotated directly (5):
- F53B1.2: enables, IBA
- sms-1 (Phosphatidylcholine:ceramide cholinephosphotransferase 1): enables, IEA; IBA
- sms-2 (Phosphatidylcholine:ceramide cholinephosphotransferase 2): enables, IEA; ISS; IBA
- sms-3: enables, IEA; IBA
- sms-5: enables, IBA

GO term: sphingomyelin synthase activity
Catalysis of the reaction: 1,2-diacyl-sn-glycero-3-phosphocholine + ceramide = 1,2-diacyl-sn-glycerol + sphingomyelin.
Identifier: GO:0033188
Parent terms: is a phosphotransferase activity, for other substituted phosphate groups
